# negative regulation of inositol biosynthetic process

Organism: Mus musculus
Source: Gene Ontology annotations
Aspect: biological process
Evidence codes: ISO sequence orthology

Any process that stops, prevents or reduces the frequency, rate or extent of inositol biosynthetic process.

Genes annotated directly (1):
- Isyna1 (myo-inositol 1-phosphate synthase A1): involved in, ISO

Identifier: GO:1900089
Synonyms: down regulation of inositol anabolism; down regulation of inositol biosynthesis; down regulation of inositol biosynthetic process; down regulation of inositol formation; down regulation of inositol synthesis; down regulation of vitamin Bh biosynthesis
Parent terms: is a regulation of inositol biosynthetic process; is a negative regulation of alcohol biosynthetic process
Regulates: negatively regulates inositol biosynthetic process
